Organism: Homo sapiens
Source: ChEA3 tissue library, heart
Content: genes co-expressed with the factor in samples of this tissue

Co-expressed genes (300):
MEAK7, ZNF786, CENPBD2P, DCTN5, AP1B1, POLR3D, DENND10, PDCD6, STX6, CYB5B, PTPN9, NUTF2, RNASEH1, CERS2, MRGBP, POFUT1, ZCCHC7, MON1B, UCK2, TBL2, LMF1, TMED2, DGUOK, MESD, NANP,
SLC71A2, SPTY2D1, GGCX, SLC39A11, ACBD3, PPFIA1, ISG20L2, PGM3, ALG1, ACBD6, NIFK, TP53RK, RPL7L1, TRIM35, SURF6, DFFA, BACE1, ZNF71, CYFIP1, MDM2, BET1L, TBC1D24, CNP, B4GALT4, TULP3,
NME1, MORC2, AMMECR1L, PAQR7, ALG12, DDX19A, GALNT2, EIF4E2, CARS1, RAB8A, SMIM15, FUCA2, NUS1, RCN1, RNF216P1, VPS33B, SSR1, EXD2, DUSP18, MED8, FBXW8, EIF6, MPZL1, RRP7A, RPL23AP82,
ODF2, ESS2, SMUG1, NME2, TPGS2, TUBA1C, SHISA5, MAP2K1, METTL6, BUB3, MTHFD1L, ZNRF1, STX2, GLG1, BCR, AMPD2, LL22NC03-80A10.6, ESYT1, CSNK2A1, BFAR, ZNF773, AMFR, GNPTG, SMIM14, RIN1,
NUP37, WASHC5, LRRC59, SMG9, TLCD3A, SLC9A7, GTF3C2, FOXK2, TM9SF1, DPP3, MYO19, EBPL, GNPNAT1, SPRING1, TOR1A, SLC25A1, STT3A, PTP4A1, TMEM254, KIAA1191, NOB1, DDOST, DDX19B, MINPP1, YY1,
WIPF2, FAM149B1, P4HA2, NOP14, POLR1G, DDX31, ANXA4, ZNF416, ANO10, ALG2, TTC8, LRP8, DRC11, MYCBP, PRRT3, TLCD1, LRFN3, LLPH, DHX8, ALG3, MMP24OS, HGS, TMEM183A, PRDM4, SLC25A15,
CTDP1, ZNF324, ZNF574, CAPN5, CARHSP1, KNOP1, RAB43, FAM86DP, TMEM260, CEP89, SLC4A2, PAWR, RPP38, SATB2, CTNS, MAPK7, GALNT7, RASA3, PPIA, ZYG11A, VCF1, ARF3, SEC24A, PABPC4, SKIC8,
SLC35H1, PITPNA, ARPC4, TMEM18, PHAX, NCBP2, YIPF2, ZNF16, ELOA, GET1, COA7, PYCR3, MNT, TMEM39A, BRD3OS, SIAH2, RPS10, NVL, OSTC, APC2, SRPRB, FTSJ1, STIM2, C1orf174, RTL10,
ATP13A2, FGFRL1, ORMDL2, CDK7, TMED3, MSTO1, XYLB, C6orf132, KCTD11, ZBED4, FAM114A1, CDK2AP1, ZDHHC24, PRKAB1, ATMIN, AP5Z1, WDR77, OGFOD1, POLR1E, SLC38A9, GSTZ1, DNAAF10, COX7A2L, EXOSC3, TTC5,
MED18, WDR70, GPAT4, BCAR3, MTX1, HHIPL1, JHY, UBE2L3, DRG2, PRRC1, VPS4B, KTI12, DHRS1, YIPF5, AP3S1, EIF2AK1, TMEM44, RETREG2, IL10RB, IMPDH1, YARS2, AGAP1, ZSCAN32, GLB1L, SMURF1,
NEK6, TRAF3, ZNF425, IFT52, KDELR2, POLR3H, U47924.6, ZNF689, SMURF2, KIF3B, ANKFY1, PHLDA3, RBM15B, TTC4, GAREM2, PHF23, FAM53C, ZDHHC20, ASPHD1, FAM168A, PRAG1, API5, DCTD, GMPPB, DLGAP4,
DPH3, XXYLT1, RFT1, CLPTM1L, TCTN3, PDP2, RPN2, FBXO17, RPN1, L3HYPDH, SRGAP2C, ZNF613, ARF6, XYLT2, ACTN4, NBPF15, RNF26, HLCS, TAF5L, NUDT5, DNMBP, TMEM181, ERGIC3, C12orf43, KCTD13

Transcription factor: ZNF526 (zinc finger protein 526)
